# protein kinase binding (GO:0019901)

Organism: Caenorhabditis elegans
Source: WormEnrichr library GO Molecular Function AutoRIF
Set type: genes linked to the term through PubMed papers that mention both

Genes (72):
aak-2, acr-16, alfa-1, atf-7, brap-2, cam-1, cdc-42, cdk-1, ceh-23, cep-1, cosa-1, crtc-1, daf-1, daf-15, daf-16, daf-2, daf-6, dkf-1, dop-3, elt-3, epg-7, fbf-2, gck-2, gld-1, gld-2,
grk-2, hal-3, hlh-30, hmp-2, hpo-11, hsp-70, igdb-2, ins-18, let-363, let-60, lgc-34, lgg-1, lig-4, lin-12, lin-41, lin-44, lin-45, lit-1, lrk-1, meg-1, mex-5, mlt-2, mlt-3, mlt-4, mpk-1,
mrp-1, nca-2, nekl-2, nekl-3, nsy-1, oma-1, oma-2, oxi-1, pdr-1, pmk-1, pos-1, rab-5, rig-3, sbp-1, sek-1, sid-3, skn-1, sma-2, snx-1, spn-4, unc-22, unc-77
